Organism: Caenorhabditis elegans
Source: WormEnrichr library GO Biological Process 2018
Set type: genes annotated to a Gene Ontology biological process

Genes (21):
- apr-1 (Adenomatous polyposis coli protein;Adenomatous polyposis coli protein-related protein 1)
- daf-16 (Forkhead box protein O)
- egl-4 (cGMP-dependent protein kinase;cGMP-dependent protein kinase egl-4)
- egl-6 (G-protein coupled receptors family 1 profile domain-containing protein)
- egrh-1 (Early growth response factor homolog 1)
- flp-10 (FMRF-Like Peptide)
- flp-17 (FMRF-Like Peptide)
- frk-1 (Fer-related kinase 1)
- gcy-12 (Receptor-type guanylate cyclase gcy-12)
- let-653 (Protein let-653)
- lon-1 (Protein lon-1;SCP domain-containing protein)
- lon-2 (LONg)
- lon-3 (Cuticle collagen lon-3)
- lon-8 (Protein lon-8)
- odr-1 (guanylate cyclase)
- oma-1 (CCCH-type zinc finger protein oma-1)
- oma-2 (CCCH-type zinc finger protein oma-2)
- rig-6 (Contactin rig-6)
- sop-2 (Polycomb protein sop-2;SAM domain-containing protein)
- sor-3 (Sop-2-related protein 3)
- wee-1.3 (Membrane-associated tyrosine- and threonine-specific cdc2-inhibitory kinase wee-1.3)

Gene list: negative regulation of multicellular organismal process (GO:0051241)
